Transcription factor: AMH (anti-Mullerian hormone) (part 2 of 2)
Species: Homo sapiens
Database: TFLink, small- and large-scale evidence

Targets, continued:
KLF11, POLQ, CCDC13, ANXA4, BDKRB1, PTGFRN, HSPA1A, CDKN2B, PAX1, HAUS2, NARS2, KIFC1, RAD18, NOSIP, TAB3, TMC1, CREB1, NARS1, CAMK4, SQSTM1, SCIN, RDH13, ENPEP, RNF19A, GPR158,
SMARCA2, ACVR2B, EFCAB6, ZFX, MYO16, LRRC37A, DNTTIP2, SPATS2, DDX51, CMAS, OLFM3, TNNI3K, COL14A1, CEP250, PARP12, REPS1, WDR47, SLC26A5, KRT10-AS1, TDRD5, DST, ZNF619, MXI1, HJURP, KPNA3,
DIP2C-AS1, LYPD6B, HAUS3, PHF10, TRPM1, SCLY, MISFA, PTK2B, SLC19A2, MTMR2, PGBD5, NDUFAF8, DNMT1, LECT2, NCOA2, TRPC4AP, RGS6, ESRRG, CLP1, TMCC1, STC1, CIAO1, SLFNL1, TEPSIN, EOGT,
CISH, PRPF39, FSD1L, IFRD2, CYP1B1, GK, SUPT6H, PLEC, MUL1, RDH10, IMMP1L, LRRIQ1, SLC22A5, CGGBP1, NPR3, WDR70, CRTC3, NTMT1, NAA25, SLC5A4, ELP3, DGAT2, DBN1, GDF5, OXSM,
ULK4, NAPG, FLVCR2, KALRN, RAG1, ABHD12, C8orf88, CDH15, PLAUR, NELFE, ZEB2, DCPS, DGCR2, ACTR1B, CPLX1, RAB5A, PRMT3, OSGEPL1, SYNJ2BP, PI4KB, DPH7, DHRS4L2, AFDN, SELENOP, GRAMD1C,
TXNDC11, SLC2A9, PTCH1, CDK2, DGKH, C17orf67, PCNT, KCNJ15, UQCRC2, COA7, SP100, PLEKHG7, VAMP1, SEH1L, GRIFIN, CATSPERG, CACNA2D4, ZC3H7A, ETFA, NEMF, SDHD, SUZ12, BEND3, EEPD1, HIF3A,
SLC35A1, IDH3G, STX6, SGK1, TRAJ7, TRAPPC11, NUP98, PTPA, CAV2, TUBB3, GSTCD, TMEM121, CRYM, MTHFD1L, MFSD6, TRAF6, TATDN2, ZNF200, PRPF3, PQBP1, TRAM1, ITIH5, NEK8, BCAP29, SLC19A1,
BRINP3, POLD3, TCTN1, ABCC12, TUBGCP5, SVBP, RELA, NRBP1, STARD3NL, RMDN1, ARHGEF10, MORF4L2, COL6A5, WDR43, ATOSA, PRB2, INO80B-WBP1, DPP4, TMEM52, ABCB10, SLC10A7, KDM7A, NOL4L, KMT5A, STAT1,
GINS1, SP140, PSPC1, SPRED2, CDRT4, MRPL36, RARA, GKN2, UBA52, MXD4, SNAP23, TBCB, INPP5B, HMGN2, DPM3, HSPA14, MSR1, SDHAF1, PKIB, AEN, PACRGL, TIMM9, FBXL4, SPEF2, IFT140,
GABRP, PABIR2, TOM1L2, HIGD1C, PRPSAP2, ARHGEF33, SLC71A2, WDR27, UBE2F, MRE11, NUBP1, BEND7, ANO3, C14orf93, MAP3K11, KRT6A, PLEKHJ1, KRTAP10-3, LRRC28, SLC22A31, TDO2, MORN5, LRRC8D, IGLV3-27, NEK9,
TMEM98, ZNF280C, CHKB, LMBR1L, ARHGDIB, LACTB, LRTOMT, OSTC, NR4A2, CHKB-CPT1B, BOD1, ATP6V1H, FANCM, FTO, SEMA3A, ZNF529, IQCH, SUMO1, PIK3R1, RB1CC1, TIGD2, CREBRF, DHX34, ALDH9A1, INTS10,
SPCS3, SYTL3, FANCC, SEMA4A, FAM13B, CLSTN3, GLMN, FPGT, AGGF1, CMTM7, MBD2, UBE2N, TDP1, ENAH, TMEM168, TMEM186, SSB, CYP2A7, DVL1, SLC37A3, GLB1L, MRC1, ZZEF1, MPND, PTP4A2,
TENT2, PDE8A, KIAA1586, STAM2, POLR2H, MX2, GNB2, TRBV20-1, PEX11B, GPBP1L1, WNK1, C1GALT1C1L, ORC3, TRAV1-2, RNF139, TRERF1, E2F1, MDP1, ZNF830, TXLNG, FADS2, RNF20, ISLR2, PRP4K, ILF2,
CCL19, AKAP6, ZNF792, PELI3, TEX261, STK11IP, PDE4C, SSBP2, TMEM74, BANP, CWC27, PNPT1, SHISAL2A, DCLRE1C, TOMM22, DDHD1, BACE1, ZNF565, PRPF40B, ATRX, UBE2D3, CNN3, HPGD, ERGIC3, RAD51D,
RAPGEF1, PFDN4, ZSWIM5, PXDN, MSH2, IGLV1-47, VCPIP1, TJP2, PHYKPL, CSNK1D, PRIM2, ZNF20, MACF1, TGIF1, ZDHHC20, CIBAR1, TRIM11, CYFIP1, ZNF587, SULF1, ZNF668, KLK14, CACNA1D, SGTA, STEAP1B,
RPS6KA4, TTYH1, EZH2, GLMP, ARID4A, PTGR2, RNF135, BEND5, GFOD1, SNRPE, ADH5, ELN, AKAP19, HPRT1, SPSB3, TRMO, SEC23IP, KCNIP4, WIPF1, ASIC1, TUBB8, DUSP12, DBNL, FANCB, GPC1,
POLN, OPA1, SPC25, LY6K, IFT20, LSM6, INTU, PPP6R1, SYNJ2BP-COX16, SWAP70, CHAF1A, ATF7, GSAP, DDX59, DIP2C, PAQR3, CENPM, LSM5, CEBPZOS, CTBP1, ZNF263, COASY, TPR, ALG10, TCTA,
FBXW10B, TXNDC12, HPSE, NXT2, ADGRE5, SMIM26, ASB3, ZNF75A, IDH3A, ASNS, RHEB, ELOF1, TOPORS, MAST2, KBTBD12, FCHO2, SPATA1, RAD51AP1, PPP1R15A, RNF38, AQP11, TAF1B, CYP26A1, FAM162A, NUDCD2,
ZNF573, FMNL1, CCDC66, PCYT1A, ZBED11, ZNF175, NME5, SLC15A4, MRPL37, UBAP2, IGSF5, ASH2L, DYRK1A, FAM107B, PKP4, AFF3, FMC1, ZNF397, HEG1, SIM2, BTBD9, PPM1A, INSYN2A, EXOC8, DDAH1,
MAPK8IP3, ASMTL, CTNNB1, MYOCD, PIGT, MKLN1, MADD, TCTN3, TOMM7, TYW1B, DRC3, TRMT61A, PTCD3, GPR171, POLE, ZSCAN9, KIFAP3, ANKRD18B, C8orf48, SMAD5, ALKBH3, M6PR, C6, MC1R, ARID2,
ATF6, RPAP3, MTUS1, ATIC, UBE4B, TRAM1L1, MKKS, RASSF2, SCP2, TTC5, ZNF704, ACOX3, VPS41, KCNAB1, USB1, RC3H2, KCNJ6, PLEKHM3, SYT3, HMGCS2, PHF7, FEZ1, MYO7A, PTPRR, ZFR,
TLL2, UIMC1, SERPING1, NFE2L2, ADGRF1, UBE2K, HELLS, RSPH14, RPL27A, GPBP1, DUS3L, ZNF320, TBX6, MTM1, NBPF15, PLK1, SNCA, SNX30, EXOG, SMAD6, RPA1, CSPP1, E2F5, TBC1D14, FNDC7,
SNPH, MBNL3, TMEM232, HIKESHI, SPIDR, SEL1L2, KATNAL1, FAM221B, WRAP73, ATG4B, ATG16L1, RUNDC3B, TMX1, ANAPC5, UBAC1, SLC15A1, CEP170, SYNE1, KCTD1, CORO1B, WDR5, ZNF717, CLK1, OSGIN2, TLE1,
NFATC1, CDH6, GAS2, SRI, SOS1, CNNM2, CCZ1, FAM227A, ZGPAT, MRPS22, PRICKLE4, SLC25A48, ACOT1, GIMAP8, CCDC125, ARHGEF12, YOD1, TBC1D8, EP300, NDUFV2, GALK2, PPP1R3D, MC2R, ITGB1, NEIL3,
TRAJ57, LIPT2, PWWP2B, IL20RB, ZSCAN31, CRISP2, SEPTIN2, SLFN14, IGF2BP3, EPHA1, UEVLD, TMEM161B, MED9, HILPDA, CEP152, HP, CDV3, AK7, OXTR, FOXRED1, WFDC3, ABCA13, MOSMO, KIF13B, COL28A1,
NCKAP5L, VPS50, MBTPS2, XPO7, GBE1, EPC2, OR10H1, ZNF596, HPDL, CPD, TMEM127, ANKRD36, TCF12, PDIA4, SRCIN1, SERAC1, STAU2, CHMP7, CDYL2, SPG11, MSTO1, GNAO1, CSK, YKT6, CCL5,
PCGF5, URAD, SETD5, RACGAP1, STAT2, DBNDD1, SIVA1, CHORDC1, ASCL5, NOC3L, OPRK1, PIGK, KCNAB2, SH3PXD2B, TCEA2, AMPD3, KRT20, BCL2, CDIN1, LMBR1, ZNF79, NDUFA10, IGHD3-10, LYZL6, PPP5D1P,
MPRIP, MAP3K3, POMP, FAM117A, ZNF706, GLT8D2, MRGPRD, PAX8, NSMF, SKP1, KLRK1, CELF5, CDC73, IFT172, KMT2C, ELAVL2, PLCH2, KIAA0040, ANO7, COLEC12, EAPP, FBXL2, ABLIM1, DHODH, GAL3ST1,
LSM11, PLEKHM1, WDR13, CANX, SRRT, IARS1, NTNG1, ZNF226, NPC1, WDR74, INSR, GAL, MBTPS1, XAF1, MAML3, CRIP3, MIS12, DOCK5, MAP1B, MEMO1, ZNF627, DNAH6, DRG1, GNL3, MAP2K1,
IPCEF1, GNB5, NOX5, NDRG1, HASPIN, RPL29, IRF2BP2, RYR2, COL9A1, SFXN5, TMBIM1, LPAR6, DPP8, TTC39C, B3GLCT, MAEL, BICDL1, RFC2, C11orf21, SLC18A1, DENND4C, TLCD4, ENO3, PLPP5, DENND3,
SRPRB, ASCC1, LAIR1, H4C1, ACOXL, LIMA1, GAN, DNASE1L3, PLSCR1, TES, SRD5A1, PHC3, C8orf44, RPS19BP1, SERPINB7, SAP30L, THBS2, RAB33A, ZRANB3, NFXL1, RNF114, RNASE4, SDC2, PDZD8, EIF4ENIF1,
KIF1B, HSD17B2, CPA3, TFB1M, INPP4B, EBAG9, HTR3E, OPALIN, ZDHHC6, RBMS2, P4HTM, PIGM, C3orf86P, ITGAE, STK17B, PRELID2, CCZ1B, PDP1, KHDRBS1, KCTD16, CHRNA2, ACVR1, TTLL4, DPYS, ZNF3,
SCNN1A, ZNF233, MYBPC1, ATP6V0A4, NEDD1, USP49, STXBP5, TDRD12, CLEC16A, DARS2, RBP4, CNOT1, NIFK, IKZF2, ARHGDIA, GPR20, SLC30A3, FAM177B, E2F3, ZNF234, ZNF837, GPR161, ATP6V1G2, TNFSF9, MSL2,
MAST4, TPD52, ASPH, SYBU, EYA1, HNRNPA1, ALG14, NAV1, P2RY1, ADHFE1, IFI27L1, GCK, DIAPH1, SRSF4, DEMA1, GRK7, BTG1, AFTPH, RASSF1, IGSF21, PTGER4, PARD3B, FRMD5, RFXAP, PGAP4,
PSMB3, CFAP77, DENND11, MKRN1, LMO4, STAP2, ZNF383, SPPL3, ZFP91-CNTF, XTBD1, CSPG5, DCDC2, ING3, GPS2, RBM5, SPOCK2, SLITRK1, YY1AP1, ZNF462, CLASP2, NR2F1, RIC8B, RCAN1, GLUD1, PWP1,
C8G, IL34, VPS26A, EPHA5, TMEM97, CES5A, FERRY3, NAGPA, SNRPD1, CMSS1, BBS1, UBE4A, ADAM10, MOSPD2, ASH1L, XKR6, CRBN, HECW1, TUNAR, CHIA, ZNF322, DDX60, SCGN, TEKT5, GRM5,
WDR91, PTPN12, ZNF19, ZNF224, C19orf47, BET1, CLU, HSCB, ANKRD27, TRH, ZNF280D, CAMK2G, DCSTAMP, LZTFL1, OR56B4, APC, GNB1L, LYRM4, RPL26L1, ZNF875, UBN2, CTSS, CD164, EPHA3, HERPUD1,
CLCC1, FSIP1, CENPI, HTT, PRC1, SEMA4F, NOC2L, ITGA7, MTERF2, LASP1, CFAP44, RARS2, RPN1, IFITM1, ARRDC3, CCDC68, CLUL1, RHOB, FAM174A, CLDN20, DUSP11, CLMN, SRPK1, COQ4, NUDCD3,
WWC1, EIF5, BNIP3L, ZMAT4, ANO4, TCL1A, BAZ2B, SORBS2, USP12, MEIS1, KCTD5, RWDD4, SPIRE1, CXorf58, PCNX3, TBR1, HTR3D, HSD17B7, CALM1, PRCD, FAM204A, MGST3, CBLB, FSIP2, INO80D,
CAPN8, LIPC, HOXC9, NUP42, NLRP10, ARMC9, YPEL1, SLC24A4, NDUFA9, FNDC3A, LZTR1, FRMPD2, DDX46, SEMA6B, SETDB1, TENT5B, FBXW7, DNAJC13, KLHDC10, RHPN2, GNAZ, TRMT10C, H3C1, RPL15, MAPK10,
LBHD1, CCDC150, BEAN1, XPR1, GRB2, ZDHHC17, JARID2, ODF2L, NPLOC4, SH2D5, SLC37A1, MTURN, NFIA, FAM218A, MAP2, LILRB3, ERMP1, SLC2A3, FMNL2, DMRTA1, HEMK2, CTPS1, ST20, EIF3K, NUMB,
NAP1L4, PTGES2, FAM181B, ITGB4, FZD9, VARS1, MPP7, PMPCB, BAG1, SPP1, IGSF9B, TMEM179, SRFBP1, CBLN3, UACA, PSD3, EMC3, RNPC3, MANSC4, GSS, CLCN3, DDX17, RPRM, MBTD1, SDR39U1,
SP110, PLEKHG4B, PELI2, SNAP91, ZDHHC11B, EZR, PCDHGB6, DHRS1, RRM1, GDAP1, ATAD3B, ADORA3, CCT6B, TTC6, RMDN2, LGALS7, MARCOL, TRRAP, DNAL1, EEF1A2, CNTN4, SH3BP2, PTGS2, ATG5, VPS72,
CXXC5, ATP5PO, LUZP1, PTCHD1, NEXN, RPUSD4, ARHGEF38, EDRF1, SLTM, KBTBD2, CRIM1, VILL, B3GALNT2, SLC16A7, UBR7, MALT1, RAB3IP, SLC6A2, OR51J1, UGDH, PIK3C2B, ZNF232, ACAP2, CCDC90B, MICU2,
PAMR1, COG5, NRROS, TRAPPC6B, RNF103, HBS1L, RLIG1, MRPS18B, BMERB1, PDGFRL, FAM20C, C11orf96, FBN2, ZNF644, SULT4A1, HECTD1, AAGAB, ST8SIA5, KRT86, RIBC1, ZNF419, SON, ANK3, NKAIN4, CCNT2,
TRPM3, PTPN4, PSAP, LIMS1, NEK3, PRDX6, SPAM1, ALG1, PDCD4, ECHDC2, COA4, ADGRL2, SLC46A2, ATG16L2, FAM13A, GTPBP4, MOCS2, CDC25A, EIF2B3, MEIKIN, CTSA, KRTAP1-1, TMEM237, ZBTB4, MAGI3,
PPP1R12A, BBS2, RPL36A, ODF1, EEA1, NUBP2, XPO5, NR2C2, WDR54, PPHLN1, PLRG1, JRK, SLC1A4, CDK5RAP2, MRPL22, DYNLT2B, MGAT4A, IL1R2, POLR1E, EBLN1, FBH1, RHOC, GON4L, ADAMTS1, ABCF2,
SPECC1, KRT26, HAUS5, FAT3, ATP6V1E2, CABP2, CACNB4, KLKB1, OGA, GAPDH, ARID1A, SMC2, MLX, ZHX3, CCDC61, EML1, TTI1, YY1, APAF1, SERTAD4, HOXD11, MYO1F, PITPNC1, MATR3, MTMR3,
TIMELESS, PRKCA, AHI1, PCDHA1, PDCD10, PEX7, GABARAPL1, ZFP36, UNC93A, VKORC1, DONSON, COMMD1, SCO1, SOCS3, TRIM39, SFXN1, COL23A1, NOC4L, KLHL7, NBDY, SF3B3, CDC16, SLC12A6, MPHOSPH6, AGO2,
CZIB, SLC1A6, CTNNBIP1, AOAH, POM121C, IER3IP1, YARS1, COLGALT1, PROSER1, TERF2, TBPL1, MAT2B, KLK5, NEBL, NUP93, LVRN, CEBPA, RNF170, TBKBP1, TMBIM6, DNAH11, CPNE8, NSUN7, ITGB8, PRKAB2,
EP400P1, EPHA4, LIPH, RBM7, C1QTNF12, ZNF540, DGAT1, ADAMTS2, LRP6, COL6A1, NCBP1, POLG, DOCK10, IL36RN, RIMOC1, EIF4G2, CRIPT, CLDN11, RIT1, SEC22B, CCNYL1, PGLYRP3, CAMSAP3, ITFG2, RNF125,
LIN54, GANC, ERC1, KYAT3, RNF157, POU2F1, CEP41, SF3B2, ATRNL1, ZBTB8A, XYLT1, GABBR2, CDKL4, RASSF6, ARRB1, SLC30A4, TDRD7, ANGEL2, RTF2, ENY2, TTC7A, ZBED5, RPS2, DENND4A, COL26A1,
NBEAL2, PPP5C, ARID1B, APELA, SLC35A3, ZSCAN29, LBX2, TENM4, HSPA4L, LAMB1, SPACA7, SLMAP, PPP4R1, GXYLT1, SMIM15, PMEL, KCNJ16, EXOSC9, TTC12, ATP5MC1, CSNK1A1, ADGRF2P, TMEM117, IMPDH2, PRMT9,
GOLGA2, TFEB, FARS2, IGLV6-57, CAND1, PEX12, CAPZA2, NADK2, SOX13, ACAP3, ARRDC4, GRB10, ACTA2, DDC, PYCR3, MTO1, NDUFS4, SEC16A, DZIP1L, WHAMM, COMMD2, SH3BP4, MUCL3, TAF7L, PRKAR2A,
C19orf25, GNA14, C1QBP, DDX19A, ACADM, SLCO1A2, SEMA6A, SLX4IP, ADRM1, SMC1A, CCDC15, HNRNPLL, RILP, MACC1, KIF13A, MYH14, TAF11, PGM2L1, CDCA3, ACOT6, GBP5, RUNX1, PARP11, TTC7B, ATAD5,
ANKRD45, RNF133, MADCAM1, ATP13A1, NAIF1, RBM24, LIMCH1, ZNF12, ZNF460, TATDN3, HSD17B3, EEF1E1, RAB28, CNPPD1, PRAMEF12, SRP19, PC, LPAR1, HMGA1, ZFP1, NDUFB1, VAPA, USP2, ZNF227, TNFAIP1,
SLC5A11, PRKCE, SPSB4, MED31, CAGE1, SDHA, FEZ2, POLG2, FAM32A, RPS5, USP44, CLDN16, MED1, DLG2, RBMXL1, SRP14, MYO6, TMSB15A, CCPG1, MIPOL1, NAIP, COPS5, NUCKS1, NR2C2AP, FAM81A,
KYAT1, DPM1, REPS2, SCAP, RPL7, VOPP1, ADGRV1, RASGEF1B, CDKAL1, PFKFB2, ING4, FBXO16, LRCH3, AIMP1, SLC25A40, PHB1, PRKAG2, CHUK, TMEM181, FARSA, AZGP1, SHANK2, GTF3C3, SUMF2, DNAH10,
ST7, TRAV3, LARS2, SNCAIP, MTUS2, PGAM5, ZNF554, UQCR10, HYKK, SEC24A, SMAD9, THAP6, RMI2, HCCS, ORMDL1, TADA1, KCTD9, ARHGAP21, CSNK1G3, C6orf163, SLC39A9, LNPK, SAXO6, QTRT2, YJU2,
SLAIN1, SMPD1, PDK2, OBSCN, LGR4, ADAT1, CMC1, MGA, RASAL3, ZNF532, STK38L, INTS6, ARIH2, ARFGAP1, DERL2, COQ6, DCAF8, LIN37, NT5C2, COPA, TIMM44, KLHL27, ABCA8, VPS13A, IFITM3,
FGD4, ADAMTSL3, GATA4, MED6, ANKRD16, NFIX, TMEM8B, CNOT7, CDAN1, NSMAF, GK5, CRHR1, C1QTNF7, MINDY2, CSNK1E, KIF18A, TRAPPC12, BACH1, UROD, TMEM209, PPP3R1, CARD8, NFASC, SYNE2, CDK20,
MYO15A, DENND2B, ENTREP3, RRP8, PPA1, CDC42SE2, ACTB, CFAP43, TMEM106C, UBE2V2, NTPCR, ATXN2L, APP, COPG2, PLCH1, ADD1, KDM3A, DCLK2, PRXL2A, MB21D2, ATL1, BMX, EDIL3, SPATS2L, POLD2,
SAMD4B, ITGB1BP1, TSTD2, TMEM81, PANK1, ZSCAN2, PPIP5K2, DDX53, SYTL5, AKR7A2, TDRKH, WDR7, CARF, TEX12, TPRG1L, WDR83OS, GREB1, DCUN1D4, BLK, DUS2, CXCL12, FGFR2, NOMO2, CALM2, MICB,
PAPPA, NEURL2, BMF, ELMOD3, KLB, NCBP3, GLS2, PLA2G4D, IRAK4, UBE2Q1, SCAF1, METTL22, MAP2K2, MKX, BCL9, ADPRM, TMED1, KAT6A, MIS18A, SLC22A23, RCBTB1, SLC30A5, TXNIP, FAM228A, KRT10,
MIA2, ART4, NRG1, SRGAP3, MSX2, NENF, CHD7, BRD2, SLC16A1, ANXA10, CEBPZ, REV3L, TOP2A, ABI3BP, SUDS3, NUP107, PARL, MARCHF7, SPART, ANO9, DHRS7B, CNOT10, SLC9A7, CLEC2L, MYOCOS,
HTR5A, SKIL, SRSF5, TPD52L1, CENPT, JHY, RGS14, SUN1, MECP2, GGPS1, TPRKB, SLC2A11, ABCB8, MCEE, RAB44, CCNDBP1, POLR1C, TMEM156, RTP5, LRRC37A3, PITRM1, SDF4, PPP1R1C, CHRNA5, CMIP,
INTS1, EZHIP, PIEZO2, ERLIN2, POLR1B, GCC2, RANBP1, RPRD1B, GTF2E2, NRDC, PCSK1N, USP3, PIERCE2, WDR25, USP7, ASAP1, CSRNP2, PDE4DIP, TMEM14B, EXOC1, RAD51C, PIGB, LARP4B, TRMT44, EEF1G,
SKIC2, SMIM10L1, CTDSP2, TVP23B, MPC2, LY6D, CHRD, HLA-DMB, CCDC170, KCNB2, ZFP90, QSOX1, SIDT2, CATSPERE, PLCZ1, LETM2, CKAP5, ZAN, CXCR6, DTD1, PCBP2, WARS2, DIRAS1, ZKSCAN8, PCGF2,
LIG1, SLC2A4RG, CPED1, CIZ1, MCF2L2, FOXP1, POMT2, ZNF732, PCBD2, ACTL6A, B4GALT5, CNNM3, CHD2, WDR44, ZNF117, CD84, CDC40, HNRNPD, GPATCH4, PRSS23, NAE1, DNAJC10, FAU, ADAM19, TNRC6C,
MYBBP1A, RPS17, FSD2, CCNI, SLC35A5, KIRREL3, MBD1, PDCD1, SERPINA11, PRIM1, PIGA, ST6GALNAC6, KLK9, SCAF11, TJP1, ARHGEF17, RABGAP1L, HEXB, MYH9, EXOC3, EFNB2, MVP, TMC4, MMUT, AGO3,
KDM5C, FANCA, NSG2, CCDC181, S100PBP, ZNF76, ATP6V1A, OSCP1, FBXO34, RIOK1, AGER, YAF2, PPFIA2, ARHGEF10L, HIC1, RIC1, PDSS1, USP11, ST7L, TRABD2A, PTTG1, PHLDB1, POU6F1, NAV2, KDM2A,
QPCTL, HERC4, TRIM72, CACNA2D3, NDRG3, NXN, POLR2C, IL15, GEMIN2, HNRNPH2, SCAI, MAFK, PRR35, ZNF814, CUEDC1, WBP2NL, SUB1, BCAS2, INTS13, NCOA5, TRAPPC8, METTL6, TAF1, ETV3, GARRE1,
SND1, TRPV3, PDCD2, MEF2C, GLIPR1, ROR1, MITF, FAAP24, PI16, RNPEPL1, DHX15, POGZ, HEATR5B, UQCC4, TMEM144, SH3KBP1, CCDC142, DLX6, ARHGAP23, COMMD4, TMEM225B, TINF2, ZEB1, MBD5, ODR4,
TRAJ42, TIAM2, PIM2, PTBP1, CARNMT1, GPHRA, FBN3, NCK2, TPCN2, C18orf32, MYRIP, PAAT, HINT2, XXYLT1, DNHD1, USP43, VSTM5, DOP1B, MED23, IL7R, METTL16, DIS3L, RPS26, DDX47, KLK15,
TLE3, RPS23, ANKLE2, LYRM7, MTNR1B, MUC13, TRAPPC3, AQR, MX1, SDHC, EPHB2, KCNK1, NUMA1, H2BC4, STIMATE-MUSTN1, VAV2, ESR1, POM121, BBOF1, CCL20, ITPRIPL1, PCLAF, TAB2, TRIM68, RCN2,
USP30, GP2, MAP1LC3A, PIP5K1B, RUNX1T1, ASB13, ST8SIA1, HTD2, NRK, PPP6R2, FBXO5, PPP1R10, KLHL12, PRKAA2, INTS12, DPH2, PPP1R16A, IFNAR1, RUBCNL, GABRE, DLEC1, SENP1, FAM86C1P, NSD3, FOXJ3,
ATP9B, LRRC9, SAR1B, SLC43A1, RETREG2, ACOX1, GGT7, ELP5, ADGRE3, MYL12A, THOC5, WDR82, KMT5B, ERBIN, HIPK1, THUMPD3, BMP8B, DDX52, CWF19L2, PAAF1, OSER1, PUSL1, ARMH4, CDC14B, CSGALNACT1,
NME6, CCDC117, DNA2, FBXW4, EMG1, TXNRD2, ANAPC2, ARHGAP5, THRAP3, TRPS1, SKI, SMPD4, RBBP8, BUB1, TLN2, PCDHGA3, KCNT1, TRUB2, RXYLT1, FBF1, SNORC, KLHL23, EFCAB13, TAF13, ZNF365
